Organism: Homo sapiens
Source: Harmonizome dataset Sanger Dependency Map Cancer Cell Line Proteomics
Set type: cell line
Association: gene-cell line associations by differential expression of genes across cell lines
Measurement: protein expression by mass spectrometry

Higher abundance (99):
- THOC6 (THO complex subunit 6)
- DNTTIP2 (deoxynucleotidyltransferase terminal interacting protein 2)
- EPHX1 (epoxide hydrolase 1)
- SMCHD1 (structural maintenance of chromosomes flexible hinge domain containing 1)
- ALDH3A2 (aldehyde dehydrogenase 3 family member A2)
- TMEM201 (transmembrane protein 201)
- TPR (translocated promoter region, nuclear basket protein)
- CTDSPL2 (CTD small phosphatase like 2)
- PELP1 (proline, glutamate and leucine rich protein 1)
- THNSL1 (threonine synthase like 1)
- EXOSC6 (exosome component 6)
- ISY1 (ISY1 spliceosome associated protein)
- GRAMD1C (GRAM domain containing 1C)
- UTP3 (UTP3 small subunit processome component)
- WDR18 (WD repeat domain 18)
- NEDE (nephropathy, progressive, with deafness)
- POLR2F (RNA polymerase II, I and III subunit F)
- MED24 (mediator complex subunit 24)
- LOC105374608 (uncharacterized LOC105374608)
- RBM28 (RNA binding motif protein 28)
- CDCA7L (cell division cycle associated 7 like)
- HP1BP3 (heterochromatin protein 1 binding protein 3)
- TCF20 (transcription factor 20)
- AAMDC (adipogenesis associated Mth938 domain containing)
- NKRF (NFKB repressing factor)
- GCLC (glutamate-cysteine ligase catalytic subunit)
- NUP133 (nucleoporin 133)
- MED1 (mediator complex subunit 1)
- DDX56 (DEAD-box helicase 56)
- WIZ (WIZ zinc finger)
- IMP3 (IMP U3 small nucleolar ribonucleoprotein 3)
- AKAP8 (A-kinase anchoring protein 8)
- CTR9 (CTR9 component of Paf1/RNA polymerase II complex)
- UTP14A (UTP14A small subunit processome component)
- DHX9 (DExH-box helicase 9)
- DDX51 (DEAD-box helicase 51)
- ABCC1 (ATP binding cassette subfamily C member 1 (ABCC1 blood group))
- NIP7 (nucleolar pre-rRNA processing protein NIP7)
- C12orf43 (chromosome 12 open reading frame 43)
- MYBBP1A (MYB binding protein 1a)
- NOL6 (nucleolar protein 6)
- NUP107 (nucleoporin 107)
- NUP37 (nucleoporin 37)
- EPDR1 (ependymin related 1)
- ARID2 (AT-rich interaction domain 2)
- CCDC86 (coiled-coil domain containing 86)
- MRPL47 (mitochondrial ribosomal protein L47)
- RCL1 (RNA terminal phosphate cyclase like 1)
- THRAP3 (thyroid hormone receptor associated protein 3)
- NIPBL (NIPBL cohesin loading factor)
- WDR5 (WD repeat domain 5)
- XAB2 (XPA binding protein 2)
- EXOSC2 (exosome component 2)
- NOL9 (nucleolar protein 9)
- AHCTF1 (AT-hook containing transcription factor 1)
- EBNA1BP2 (EBNA1 binding protein 2)
- EXOSC5 (exosome component 5)
- LAS1L (LAS1 like ribosome biogenesis factor)
- BRIX1 (biogenesis of ribosomes BRX1)
- U2SURP (U2 snRNP associated SURP domain containing)
- MED6 (mediator complex subunit 6)
- SIN3A (SIN3 transcription regulator family member A)
- ATPAF1 (ATP synthase mitochondrial F1 complex assembly factor 1)
- EHMT1 (euchromatic histone lysine methyltransferase 1)
- FBLL1 (fibrillarin like rRNA 2'-O-methyltransferase 1)
- JAG1 (jagged canonical Notch ligand 1)
- BAZ1B (bromodomain adjacent to zinc finger domain 1B)
- EXOSC7 (exosome component 7)
- ARHGAP30 (Rho GTPase activating protein 30)
- ILF3 (interleukin enhancer binding factor 3)
- LOC101929355
- POLR2A (RNA polymerase II subunit A)
- RRP15 (ribosomal RNA processing 15 homolog)
- RAB18 (RAB18, member RAS oncogene family)
- EXOSC9 (exosome component 9)
- CHAF1B (chromatin assembly factor 1 subunit B)
- NAT10 (N-acetyltransferase 10)
- PHF14 (PHD finger protein 14)
- TAF13 (TATA-box binding protein associated factor 13)
- HMG20A (high mobility group 20A)
- ZFR (zinc finger RNA binding protein)
- RBM14 (RNA binding motif protein 14)
- EFTUD2 (elongation factor Tu GTP binding domain containing 2)
- NUP98 (nucleoporin 98 and 96 precursor)
- MPHOSPH10 (M-phase phosphoprotein 10)
- ENDOG (endonuclease G)
- TCOF1 (treacle ribosome biogenesis factor 1)
- IMP4 (IMP U3 small nucleolar ribonucleoprotein 4)
- TYMS (thymidylate synthetase)
- ZC3H14 (zinc finger CCCH-type containing 14)
- SEH1L (SEH1 like nucleoporin)
- SNRNP40 (small nuclear ribonucleoprotein U5 subunit 40)
- SRXN1 (sulfiredoxin 1)
- UHRF2 (ubiquitin like with PHD and ring finger domains 2)
- GOT2 (glutamic-oxaloacetic transaminase 2)
- YES1 (YES proto-oncogene 1, Src family tyrosine kinase)
- ILF2 (interleukin enhancer binding factor 2)
- CHERP (calcium homeostasis endoplasmic reticulum protein)
- EXOSC1 (exosome component 1)

Lower abundance (98):
- MTNAP1 (mitochondrial nucleoid associated protein 1)
- BLOC1S1 (biogenesis of lysosomal organelles complex 1 subunit 1)
- DOHH (deoxyhypusine hydroxylase)
- DYNLT1 (dynein light chain Tctex-type 1)
- VAT1 (vesicle amine transport 1)
- TRAPPC2L (trafficking protein particle complex subunit 2L)
- BOLA1 (bolA family member 1)
- BCL10 (BCL10 immune signaling adaptor)
- FKBP10 (FKBP prolyl isomerase 10)
- CC2D1B (coiled-coil and C2 domain containing 1B)
- NECTIN3 (nectin cell adhesion molecule 3)
- PLEKHA5 (pleckstrin homology domain containing A5)
- UPP1 (uridine phosphorylase 1)
- NUDT2 (nudix hydrolase 2)
- FTSJ1 (FtsJ RNA 2'-O-methyltransferase 1)
- HSPG2 (heparan sulfate proteoglycan 2)
- PLIN3 (perilipin 3)
- ITM2C (integral membrane protein 2C)
- RNY3P2 (RNY3 pseudogene 2)
- LINC00428 (long independently transcribed non-coding RNA 428)
- SLC75A1 (solute carrier family 75 member 1)
- BLOC1S3 (biogenesis of lysosomal organelles complex 1 subunit 3)
- TRHDE (thyrotropin releasing hormone degrading enzyme)
- MROH2B (maestro heat like repeat family member 2B)
- LOC105375686 (uncharacterized LOC105375686)
- SLC52A2 (solute carrier family 52 member 2)
- STK38 (serine/threonine kinase 38)
- LRCH4 (leucine rich repeats and calponin homology domain containing 4)
- SRC (SRC proto-oncogene, non-receptor tyrosine kinase)
- COG8 (component of oligomeric golgi complex 8)
- AGA (aspartylglucosaminidase)
- TWF2 (twinfilin actin binding protein 2)
- TDRKH (tudor and KH domain containing)
- LOC105378261
- OTUD7B (OTU deubiquitinase 7B)
- CIROZ (ciliated left-right organizer protein containing ZP-N domains)
- LIMS1 (LIM zinc finger domain containing 1)
- IPO8 (importin 8)
- SEC23A (SEC23 homolog A, COPII component)
- MAPK13 (mitogen-activated protein kinase 13)
- FKBP8 (FKBP prolyl isomerase 8)
- GCC1 (GRIP and coiled-coil domain containing 1)
- PMM2 (phosphomannomutase 2)
- PARP14 (poly(ADP-ribose) polymerase family member 14)
- STAMBPL1 (STAM binding protein like 1)
- ACTBL2 (actin beta like 2)
- ALAD (aminolevulinate dehydratase)
- LRRFIP1 (LRR binding FLII interacting protein 1)
- PRKACA (protein kinase cAMP-activated catalytic subunit alpha)
- SATB2 (SATB homeobox 2)
- ECD (ecdysoneless cell cycle regulator)
- KRT74 (keratin 74)
- ZGPAT (zinc finger CCCH-type and G-patch domain containing)
- ATG5 (autophagy related 5)
- KTI12 (KTI12 chromatin associated homolog)
- TAOK1 (TAO kinase 1)
- PDCL3 (phosducin like 3)
- EIF2B1 (eukaryotic translation initiation factor 2B subunit alpha)
- FCRLA (Fc receptor like A)
- CCDC97 (coiled-coil domain containing 97)
- PTX3 (pentraxin 3)
- PACS1 (phosphofurin acidic cluster sorting protein 1)
- VPS4B (vacuolar protein sorting 4 homolog B)
- HBS1L (HBS1 like translational GTPase)
- COX16 (cytochrome c oxidase assembly factor COX16)
- FKRP (fukutin related protein)
- SCRN1 (secernin 1)
- PTPRK (protein tyrosine phosphatase receptor type K)
- ARHGEF12 (Rho guanine nucleotide exchange factor 12)
- DYNLL1P7 (dynein light chain LC8-type 1 pseudogene 7)
- TARBP2 (TARBP2 subunit of RISC loading complex)
- UNC119B (unc-119 lipid binding chaperone B)
- SLC38A10 (solute carrier family 38 member 10)
- NME7 (NME/NM23 family member 7)
- NUDT3 (nudix hydrolase 3)
- OSBPL10 (oxysterol binding protein like 10)
- CKS1B (CDC28 protein kinase regulatory subunit 1B)
- SETD7 (SET domain containing 7, histone lysine methyltransferase)
- HPS6 (HPS6 biogenesis of lysosomal organelles complex 2 subunit 3)
- CHAC2 (ChaC glutathione specific gamma-glutamylcyclotransferase 2)
- DDAH2 (DDAH family member 2, ADMA-independent)
- HSPA12A (heat shock protein family A (Hsp70) member 12A)
- MYO1E (myosin IE)
- SARDH (sarcosine dehydrogenase)
- WDR4 (WDR4 tRNA N7-guanosine methyltransferase non-catalytic subunit)
- HTRA1 (HtrA serine peptidase 1)
- PSRC1 (proline and serine rich coiled-coil 1)
- MTFP1 (mitochondrial fission process 1)
- STAT3 (signal transducer and activator of transcription 3)
- SYNM (synemin)
- SAMHD1 (SAM and HD domain containing deoxynucleoside triphosphate triphosphohydrolase 1)
- GINS1 (GINS complex subunit 1)
- ACADM (acyl-CoA dehydrogenase medium chain)
- C11orf68 (chromosome 11 open reading frame 68)
- DDX19A (DEAD-box helicase 19A)
- GPX4 (glutathione peroxidase 4)
- HLA-H (major histocompatibility complex, class I, H (pseudogene))
- EPS15 (epidermal growth factor receptor pathway substrate 15)

Gene set: KYSE-70
cell line derived from Esophageal Squamous Cell Carcinoma Tumour (Cell Model Passports, SIDM01024)
Link: https://cellmodelpassports.sanger.ac.uk/passports/SIDM01024
